Organism: Mus musculus
Source: DoRothEA, low-confidence levels D and E
Confidence scale: A (highest, curated) to E (lowest, predicted from motifs or co-expression)

Confidence E, positive mode of regulation (813):
1600014C10Rik, 1700003E16Rik, 1700030K09Rik, 2300009A05Rik, 2310011J03Rik, 2510002D24Rik, 2510039O18Rik, 3110009E18Rik, 4931414P19Rik, 5730409E04Rik, 6430571L13Rik, Abhd8, Acbd6, Acot13, Acvr1b, Acyp1, Acyp2, Adi1, Adissp, Adprm, Agbl5, Agpat1, AI837181, Aida, Aip,
Ak1, AK157302, Akip1, Alkbh5, Amigo1, Amz2, Anapc13, Anapc16, Apbb1, Apip, Arhgef33, Arl14ep, Arl16, Arl2, Arl3, Armcx2, Arpc1a, Arv1, Atf4, Atg5, Atp23, Atp5f1e, Atp5mg, Atp5pd, Atp5po,
Atp6v1e2, Atpaf1, Atpsckmt, Atraid, Atxn10, AU015836, AU022252, Aven, B020011L13Rik, B3gnt5, B4galt1, B4gat1, B9d2, Babam1, Bad, Banf1, BC003965, BC005624, Bcl7b, Bcl7c, Bcs1l, Bivm, Bmi1, Bnip1, Bod1,
Bola1, Bpgm, Brd3os, Brd7, Brk1, Btf3, Bud31, C1d, C87436, Ca11, Caml, Camta1, Cbx7, Cby1, Ccdc102a, Ccdc106, Ccdc149, Ccdc90b, Ccnb1ip1, Ccnq, Cd320, Cdadc1, Cdc26, Cdipt, Cdk4,
Cdpf1, Cebpzos, Cenps, Cep20, Cetn2, Cfap20, Cgrrf1, Chchd1, Chchd4, Chchd5, Chmp7, Chst10, Ciao2a, Cibar1, Cisd2, Cisd3, Ciz1, Clns1a, Clta, Cmc1, Cmc2, Coa3, Coa5, Coa6, Coa8,
Commd1, Commd1b, Commd3, Commd6, Commd7, Commd8, Coprs, Cops5, Cops6, Cops9, Coq5, Coq9, Cox11, Cox14, Cox16, Cox17, Cox4i1, Cox6c, Cox7a2l, Cox7c, Cradd, Creb3, Crebl2, Creld1, Cript,
Crtap, Ctbp1, Ctsf, Cuedc2, Cuta, Cwc15, Cyb5r1, Cyp2u1, Czib, Dap3, Dbi, Dcp1b, Dctn3, Dema1, Dennd10, Dexi, Dgcr6, Dhrs4, Dmac1, Dmac2, Dnajc15, Dnajc19, Dnajc4, Dnajc8, Dnal4,
Dph5, Dpy30, Dram2, Dstn, Dtwd1, Dtx3, Dusp12, Dut, Dym, Dynlrb1, Dyrk4, Ebag9, Ebf4, Ebpl, Ecsit, Eef1akmt1, Eef1d, Efemp2, Eid1, Eid2b, Eif2d, Eif3e, Eif3f, Eif3g, Eif3h,
Eif3k, Eif3l, Eif3m, Elof1, Elp5, Elp6, Emc4, Enkd1, Entrep3, Eral1, Ercc5, Ergic3, Eri3, Esd, Etfrf1, Exosc1, Fahd1, Fam220a, Fam229b, Fam89b, Fbxw4, Fdx2, Fez1, Fiz1, Fkbp3,
Fkbp8, Fmc1, Fundc1, Fundc2, Fuz, Gabarap, Gabarapl2, Gemin6, Gemin7, Get1, Ggps1, Gkap1, Glrb, Gmpr2, Gng11, Gnpat, Gon7, Grcc10, Gtf2a2, Gtf2f2, Gtf2h5, Gtf3a, Gtf3c6, Gypc, H3f3a,
Hax1, Hdac11, Hdac3, Hdac8, Hddc2, Hdhd3, Hebp1, Hebp2, Hibadh, Higd2a, Hikeshi, Hint1, Hmgn3, Hpf1, Hs1bp3, Hscb, Hspb2, Htra2, Hvcn1, Iah1, Idh3b, Ift22, Ift25, Ift38, Ift46,
Iftap, Igbp1, Immp1l, Immp2l, Ing4, Ints15, Isca1, Isca2, Iscu, Itgae, Itgb1bp1, Jagn1, Jtb, Kat14, Klhdc3, Klhl22, Kmt2d, Lamtor4, Lamtor5, Lcmt1, Lipt1, Lman2l, Lmtk2, Lrp3, Lrrc23,
Lrrc28, Lsm1, Lsm10, Lsm2, Lsm3, Lsm5, Ltap1, Lyrm1, Lyset, Lysmd2, Mab21l3, Maf1, Mageh1, Map2k5, Map6, Mapkap1, Mcrip1, Mcur1, Mea1, Med11, Med7, Metrn, Mettl23, Mettl26, Mettl5,
Mettl9, Mff, Mgst2, Micos10, Mien1, Mims2, Miso1, Mkks, Mocs2, Morn2, Morn4, Mplkip, Mrfap1, Mrpl1, Mrpl11, Mrpl13, Mrpl16, Mrpl20, Mrpl22, Mrpl24, Mrpl27, Mrpl33, Mrpl34, Mrpl36, Mrpl43,
Mrpl45, Mrpl46, Mrpl48, Mrpl51, Mrpl52, Mrpl54, Mrpl57, Mrpl9, Mrps14, Mrps15, Mrps18b, Mrps18c, Mrps21, Mrps33, Mrps7, Msrb2, Mterf3, Mtfr1l, Mtif3, Mtnap1, Mtres1, Mtrfr, Myg1, Myl6b, Nabp2,
Naca, Nap1l1, Ndufa1, Ndufa2, Ndufa6, Ndufa8, Ndufab1, Ndufaf6, Ndufb1, Ndufb10, Ndufb2, Ndufb4, Ndufb5, Ndufc1, Ndufc2, Nek9, Nelfe, Nenf, Nfu1, Ngdn, Nkap, Nme3, Nop53, Nosip, Nphp1,
Npr2, Nsl1, Nt5c3b, Nt5m, Ntan1, Ntpcr, Nubp2, Nudc, Nudcd2, Nudcd3, Nudt2, Nudt9, Ocel1, Ociad1, Pacs2, Paip1, Pard6a, Park7, Parp16, Parp6, Pcbd1, Pcgf1, Pcid2, Pcnp, Pcsk7,
Pdcd2, Pdcd7, Pdcl3, Pdzd11, Peli3, Pet100, Pex2, Pfdn1, Pfdn4, Pfdn5, Phb2, Phf2, Pierce2, Pigbos1, Pigc, Pigp, Pigx, Pih1d1, Pin1, Pin1rt1, Pin4, Pinlyp, Pip4k2b, Pkig, Pkn1,
Pld6, Plekhb1, Plpp7, Pmvk, Pole4, Polr2a, Polr2c, Polr2h, Polr2i, Polr2j, Pomgnt2, Pop4, Pop5, Ppm1m, Ppp1r11, Ppp1r3f, Ppp2r3c, Ppp2r5b, Ppp3cb, Pqbp1, Prdm8, Prkra, Prpsap2, Psma1, Psma2,
Psmb6, Psmc5, Psmd4, Psme1, Psme3ip1, Psph, Ptdss2, Ptpmt1, Ptrhd1, Pym1, R3hcc1, Rab11fip1, Rab28, Rab4a, Rad1, Rad51c, Ranbp1, Ranbp3, Rangrf, Rbis, Rbmx2, Rbx1, Rcc1l, Rdh14, Rex2,
Rexo4, Rfng, Rfxank, Ric8b, Rida, Rmnd1, Rmnd5b, Rnaseh2b, Rnaseh2c, Rnf10, Rnf130, Rnf14, Rnf167, Rnf7, Rpa2, Rpa3, Rpf1, Rpl11, Rpl13, Rpl14, Rpl19, Rpl21, Rpl22, Rpl23, Rpl24,
Rpl26, Rpl29, Rpl31, Rpl32, Rpl34, Rpl35, Rpl35a, Rpl4, Rpl6, Rpl7, Rpl9-ps1, Rpp30, Rpp38, Rps13, Rps15, Rps17, Rps18, Rps19bp1, Rps21, Rps25, Rps27a, Rps27rt, Rps3, Rps3a1, Rps4x,
Rps6, Rps8, Rrp8, Rsad1, Rtf2, Rtraf, Rufy1, Rwdd1, Rxylt1, S100a13, Sap18, Sap18b, Sap30l, Sat2, Saysd1, Sccpdh, Scnm1, Sdf2, Sdhaf2, Sdhaf3, Sec11a, Sec16a, Selenoi, Selenow, Sephs1,
Sergef, Serp2, Serpinb6a, Serpinb6b, Serpinb6c, Serpinb6d, Serpinb6e, Sf3b6, Sgf29, Sharpin, Shld1, Sir2l1, Sirt2, Sirt4, Six5, Ska2, Skp1, Slc25a26, Slc25a38, Slc41a3, Slc48a1, Smdt1, Smim10l1, Smim19, Smim20,
Smim26, Smim30, Smim7, Smug1, Snap47, Snapc2, Snapc5, Snapin, Snf8, Snrnp25, Snrpb2, Snrpc, Snrpd2, Snrpd3, Snrpn, Snu13, Snupn, Sod1, Spag7, Spin2d, Spin2e, Spin2f, Spin2g, Spindoc, Spr,
Srp14, Ss18l2, Ssty1, Ssty2, Ssu72, St3gal2, St3gal3, St7, Stard10, Stard3nl, Stk32c, Stmp1, Stub1, Stx8, Suclg1, Sugt1, Sumo1, Sumo2, Supt4a, Surf1, Svbp, Swi5, Syngr1, Tada3, Taf12,
Tars3, Tbc1d13, Tbc1d17, Tbca, Tbkbp1, Tbpl1, Tcea2, Tceal1, Tceal8, Tcta, Tdrd3, Tfpt, Thap1, Thap11, Thap3, Thap7, Thoc5, Thoc7, Thyn1, Timm9, Timmdc1, Tm2d3, Tma7, Tmed1, Tmem106c,
Tmem126a, Tmem126b, Tmem14c, Tmem18, Tmem183a, Tmem203, Tmem205, Tmem216, Tmem219, Tmem221, Tmem230, Tmem240, Tmem242, Tmem25, Tmem256, Tmem42, Tmem50b, Tmem60, Tmx2, Tnfsf12, Tomm22, Tomm7, Tprkb, Tpt1, Trappc2l,
Trappc3, Triap1, Trmt112, Tsg101, Tsnaxip1, Tspan31, Tspoap1, Tsr3, Ttc1, Ttc7b, Tubd1, Tusc2, Txn2, Txndc15, Tyw3, Ubac1, Ube2d2a, Ube2f, Ube2l3, Ube2q1, Ube2q2, Ubl7, Uck1, Ufc1, Ulk2,
Uqcc2, Uqcc3, Uqcr11, Uqcrb, Uri1, Urod, Uros, Use1, Usf2, Uxt, Vcf1, Vegfb, Vps72, Vti1b, Washc3, Wdr83os, Xpa, Xtbd1, Yae1d1, Zbtb4, Zbtb8os, Zc3h10, Zc3hc1, Zc4h2, Zcrb1,
Zcwpw1, Zdhhc16, Zdhhc4, Zfp1, Zfp141, Zfp174, Zfp2, Zfp329, Zfp354a, Zfp358, Zfp362, Zfp386, Zfp422, Zfp428, Zfp438, Zfp511, Zfp512, Zfp524, Zfp534, Zfp553, Zfp62, Zfp652, Zfp688, Zfp691, Zfp719,
Zfp760, Zfp764, Zfp764l1, Zfp768, Zfp771, Zfp78, Zfp82, Zfp820, Zfp853, Zfp879, Zfp90, Zfp942, Zfp943, Zfp944, Zfp945, Zfp946, Zfp947, Zfp978, Zfp979, Zfp980, Zfp981, Zfp984, Zfp985, Zfp986, Zfp987,
Zfp988, Zfp989, Zfp990, Zfp991, Zfp992, Zfp993, Zfp994, Zfp995, Zfta, Zfyve19, Znhit3, Zscan26, Zswim7

Transcription factor: Zfp637 (zinc finger protein 637)
